Organism: Arabidopsis thaliana
Source: Gene Ontology annotations
Aspect: molecular function
Evidence codes: IBA biological aspect of ancestor; IEA electronic annotation

Genes annotated directly (1):
- AT5G57300 (S-adenosyl-L-methionine-dependent methyltransferases superfamily protein): enables, IEA; IBA

GO term: 2-methoxy-6-polyprenyl-1,4-benzoquinol methyltransferase activity
Catalysis of the reaction: a 2-methoxy-6-all-trans-polyprenyl-1,4-benzoquinol + S-adenosyl-L-methionine = a 6-methoxy-3-methyl-2-all-trans-polyprenyl-1,4-benzoquinol + S-adenosyl-L-homocysteine + H+.
Identifier: GO:0008425
Synonyms: 2-polyprenyl-6-methoxy-1,4-benzoquinone methylase activity; 2-polyprenyl-6-methoxy-1,4-benzoquinone methyltransferase activity; coenzyme Q biosynthesis methyltransferase activity; coenzyme Q biosynthetic process methyltransferase activity
Parent terms: is a C-methyltransferase activity
